Gene list: periventricular stratum of r3Lim
Species: Mus musculus
Database: Enrichr library Allen Brain Atlas
Set type: genes expressed above or below the brain average in a brain structure
Resource: http://www.brain-map.org/

Up-regulated or higher (301):
Or51i2, Fgfr3, Aen, Mthfsd, Tgif1, Mael, Idua, Ssr1, Nbas, Mast4, Osgin2, Bmp6, Vamp4, Smpdl3a, Isca2, Bloc1s1, C4ORF19, C1qb, Dbh, Tm9sf4, Fstl5, Tc2n, Susd2, Sycp2, Rfxank,
Serpinf1, Phox2a, Sostdc1, Gab1, Ebpl, Tmem204, Mocs2, Plekhn1, Sox5, Ftmt, Cacybp, Otp, Zfp276, Dpysl5, Atp13a2, Nsdhl, Ptprb, Atg2b, Maoa, Msgn1, Disp1, KIAA0196, Slc10a4, Chchd4, Cflar,
C6ORF118, Snx6, Crebl2, Ift81, Plekha8, Ano1, Ghr, Egflam, Trmt2b, Saxo4, Lgals2, Crip3, Crybg2, Igsf5, Col9a2, Gal, Trmt112, Prps2, Rab33b, Wls, Tbxas1, Dsg2, Cd82, Pcdhb1, ZNF397,
Pcdhga3, Uck1, Rln3, Agr3, Tnfsf13, Atp8b1, Ppl, Rp2, Ovgp1, Cpt1a, C9ORF64, Ttn, Wfdc2, Ccdc89, Sc5d, Tmem165, C16ORF58, Hadhb, Dennd2c, Cyb561, Got1l1, Nodal, Acsl1, KIAA1024L, Lman1,
Ttc12, Krt18, Cobll1, Cda, Trim66, Chrna1, Ctnna1, Wrap53, Unc5cl, Ss18, Igfbp2, Hmx1, Spint2, C4ORF51, Mettl15, Sdad1, Selenon, Sfxn4, Frmpd1, Xrra1, Igf1, Idh1, Plac8, Gpx3, Ing3,
Cog5, Zup1, Pgm1, Nhlh2, Insig1, Slc24a5, Ebf4, Onecut1, Ddx5, Lrrc46, Kntc1, Stx17, Sncg, Lin9, Tgfb2, Elovl7, Rac3, Bgn, Cab39l, Atad3a, Parn, Prdm11, Glra2, Prpf40b, Zfp142,
Asb1, Prodh2, Or4n5, Itgb5, Tmem72, Mgarp, Fzd4, S100a13, Crat, Rtl5, Bbs5, Pikfyve, Tonsl, Pkd2l1, TAZ, Tmem87b, Tcn2, Dram1, Gkap1, Asb5, KIAA0391, Tmem176b, Plekhg2, Nucb1, Kdm5d,
Rraga, Smad9, Tmem225, Agbl2, Neil1, Sema3b, Csgalnact2, Atg2a, Rel, Bola1, Foxa3, Batf, H13, Jag2, Dach1, Tjp3, Tab3, Parp4, ZNF35, Kdm4d, ZNF275, Folr1, Acy3, Atoh1, Eif3k,
Plxnb2, Bcam, Abca4, Zfyve16, Tmed3, C14ORF119, Prkar2a, Ubr4, Mtrf1l, Vcam1, Prkdc, Cept1, Ca9, Ca5a, Ace, Fam162a, Hcrtr1, Alkbh5, Tmem192, Gsto1, Nol7, Gtf2e1, Ghrh, Olig3, Tymp,
Pdcd5, Pm20d1, Rabgap1, Pgpep1l, Tff3, CTSV, Usp39, Limd1, Egfl8, Pbxip1, Rbl2, Gpx1, Aldh2, Raver1, Calcr, Col11a2, Ttc9c, Akr1b1, Kif17, Asb14, Slc6a2, St8sia4, Vldlr, Traf7, Fan1,
Surf4, Cyp7a1, Tln1, Ngfr, Slc25a39, Cbfb, Snx32, Mavs, Alox12, Cyb5rl, Lipt2, Lancl3, Aldh1a3, Dmrta1, Micall2, Comtd1, Slc4a5, Slc2a1, Tmem61, Tmprss11a, Emx2, Tada2b, Slc28a3, Rida, Zfx,
Tex9, Gpx2, Znrd2, Atp11a, Naglu, Lrrc69, Gabpa, Pgm3, Sh3bgrl2, Sntb1, Srsf9, Sdk1, Tspan32, Slc31a1, Eya2, Fndc8, Als2, Armcx5, Odam, Plin2, Or6f1, Ampd2, Slc23a3, Glb1, Rsph14,
Cldn1

Down-regulated or lower (300):
Apoh C2ORF47 Tdp1 Or10s1 Cpa1 Cdh19 Enpp3 Cwf19l1 C11ORF54 Phf23 Dctpp1 Ppp1r9b Ccr10 Sytl4 C6ORF15 OR8H1 Fcna Noc4l Vrk2 Hs1bp3 Hs2st1 Rnps1 Olfml3 Cep290 Ltf
Hoxc12 Map3k15 C11ORF68 Plxnc1 Tesk2 Uhrf1 Areg Gtf2e2 Rhebl1 Angpt2 Fubp1 SERPINA1 Dbf4 Ilf2 Irak3 Foxh1 Gdf2 Cd53 Lect2 Rbbp6 Sebox Hbs1l Smpd4 Slc66a1 Mpp3
Hsd3b7 OR1I1 Tmem202 Duoxa1 Gda Sdhaf4 C1qtnf3 Mmp13 Cinp Sack1e Hars2 Higd1c C1ORF100 Prss23 Peli3 Ccdc86 Eif4ebp2 Slc24a1 Fgd2 Ankrd2 Clca1 Napepld Heatr1 Smc4 Rbm4b
Gabrp Edaradd Lap3 Ccdc77 Serinc4 Gsta3 Klhl10 Uggt2 Ern1 Il36b Fblim1 Lmbr1 Batf3 Ccdc154 Terb1 Fcrl1 Mtx1 Cd300e Rnpc3 Cgrrf1 Banp Cxcl13 Bcl7c Or52b2 Kif2c
Rab27a Lrrc30 Efcab5 Cwc15 Pirb Gpn2 Polr3f Crls1 Pacrgl TAS2R41 Oma1 Plek Gpr155 SLC35E2B Il18bp Icam2 Htra4 Ppm1d C19ORF25 Metap2 Krt1 Nutf2 Peli1 Dpy19l2 Itgam
Tcap Ilkap Acot12 Zswim3 Opn4 Rp1l1 Slc38a11 Lcn8 Catsperg2 Syngr4 Cd5 Mrpl12 Mmp21 Dhfr Mfap2 Tipin Golga4 Barhl1 Sla2 Lrrc40 Pkhd1l1 Cnga1 A1cf Clca2 Lipg
Plscr1 Proc Slc44a3 Lpar4 Zic4 Zswim1 SAA2-SAA4 Cdc20 Emg1 Ncaph Neurl3 Crem Itgb7 Slc22a16 Ly96 Avpi1 Hipk4 Atf7ip2 Cidea G6pc2 Retreg1 Acmsd APOBEC3B Mab21l3 Sfxn2
Bet1l Smg5 Rfc4 OR7C1 Tmem174 Svbp C11ORF94 Crisp2 Aadac Ttc8 Mpzl2 C11ORF85 Vwde Nab1 C14ORF39 Zdhhc4 Sp6 Man1c1 Cav3 Get3 Bcl2l11 Evpl Oplah Ebp Yipf4
Smc5 C1ORF123 Pan3 Pla2g15 Hook2 Alkbh7 Cbx2 Mgat1 Aadat Cdk19 Slc68a1 Fam98c Pah Zbtb8a Sgce Crygc Adam2 Eif3m Angel1 Rbm39 Icos Dpt Cchcr1 Derl2 Grhl1
Rpap2 Psmb8 Mbl2 Rspo4 Pde6a Slc17a4 H2ac15 Eefsec Adam11 Hormad2 Gpr20 Rccd1 Cldn19 Inf2 Sqor Gdf3 Il2rb Il23r Appbp2 Dok3 Hacd4 Zfp422 Vps37c Brd3 Tmem17
Tnfrsf11b Aup1 Tlr1 Gsto2 Elp4 Fgf5 F2rl1 Pou4f2 Fancd2 Gsc Parp9 Alpi Tmem144 Rps6kb1 Slc33a2 Card11 Mical1 Agpat5 Erbb2 Polr2h Rcc1 Zcchc24 Fam53a Pcdh1 Sowahd
SI Rlbp1 Slc12a4 Rad51c CHST6 Golt1a Rasl10a Oaz3 OR11L1 Esrp2 Zdhhc6 Rad51ap1 Crabp2 C2ORF50 Crygd Btbd2 Arg1 Zmat5 Nadsyn1 Gch1 Tdg Itgb3bp Gabra5 Bnip2 Nfu1
